Organism: Homo sapiens
Source: miEAA, NPInter mature

microRNAs (14):
hsa-miR-1224-3p hsa-miR-138-2-3p hsa-miR-145-3p hsa-miR-218-1-3p hsa-miR-3167 hsa-miR-370-3p hsa-miR-379-3p hsa-miR-5195-3p hsa-miR-520f-3p hsa-miR-652-3p hsa-miR-670-5p hsa-miR-6893-3p hsa-miR-760 hsa-miR-876-5p

microRNA set: CCDC78
